MBNL2 (muscleblind like splicing regulator 2)
Homo sapiens, ChEA3 tissue library, endocrine glands

Content: genes co-expressed with the factor in samples of this tissue

Co-expressed genes (300):
ARFGEF2 WASHC4 HELZ DIP2B JMJD1C ASXL2 LPP KLHL24 CAMSAP2 ZBTB40 NCOA1 ERCC6L2 CCDC169-SOHLH2 CHM PCGF5 TNKS2 ATE1 DCDC2C RB1CC1 CHIC1 LATS2 KLRC3 WASHC5 NEK7 SEBOX
USP32 RIMOC1 UBR5 TP53INP1 CAB39L ATP6V1C1 RAB3GAP2 DNAJC13 AFF4 PHACTR2 NHLRC2 NUAK1 WASHC2C WDFY3 HCFC2 C1orf21 OR10V2P ZNF516 ZSWIM8 UAP1L1 XRN1 CALHM4 FBXO28 TRIP11 AP1G1
UHMK1 APOBEC4 TLR4 TAS2R10 VPS41 RC3H2 KLHL29 WWP2 ARHGAP32 LRPPRC KIDINS220 TEAD1 AC004945.1 WASHC2A RP11-144O23.8 ST13P21 RAB22A AP000350.6 RP11-365D23.2 MFSD1 ATP13A3 WDR26 TSC1 IGF2R KISS1
PREPL GOLT1A EP300 TNFRSF10D TRAPPC8 TNKS FNIP1 CEP162 LAMP1 PAQR5 EFL1P1 CLTC NFATC1 SLC2A13 RP11-958N24.1 ZC3H11A NFAT5 KDM5C POU5F1P3 RP11-1281K21.1 SLMAP RP11-686D22.7 GBF1 GNS MICU1
DLG2 RP11-119H12.4 SETD7 PI4KA FOSL2 TAPT1 VPS13B SLFN12 ALOXE3 UBR3 AMOTL2 CTDSP2 SON PPP4R3B HTR2B ASH1L NPM1P26 AGFG1 AP5Z1 PIP5K1A ATP6V1H AC006355.3 WAC TRPM7 POU5F1P4
RP11-686D22.3 SPTBN2 RAB5CP2 OGA RP11-45M22.4 TMEM74 BLTP3B RP11-456P18.2 USP9X CIAO2AP2 POU2F1 PIK3C2A ZBTB44 AC018442.1 NCKAP1 IL6ST BMI1 BCL2L13 SLC43A1 NPY5R SAMD8 AP004289.2 SHOC2 LAMB2 EEA1
TRIP12 OGFOD1P1 AKT3 RP11-205A8.3 AOX1 SLC35F5 RP11-430G17.1 GLMP DDR2 ATF6 SERINC1 BRD1 IP6K1 VAMP7 RNF6 HELQ CEP350 TET2 POU1F1 ARHGAP12 PRDX3P3 CPEB4 COBLL1 ERBIN PCNX1
UVRAG BMPR2 CACUL1 RAB3GAP1 RP1-102G20.2 IL1R1 ZNF79 UBN1 OR2L13 ZBED6 KCNS2 RP11-297K7.1 KDM6A TAS2R43 NPTN RPS20P35 AP004290.1 VCPIP1 UBR4 AC007279.2 RP1-186E20.1 RGPD1 NXPH1 RFX7 C8orf88
LGALS8 NOC3L PCMTD1 PIK3CA AVPR1A KCTD3 SMG5 CDC42BPA ZFYVE26 FAM168B PEPD RP11-463D19.2 DDX3X EPS15 HCFC1 HPS5 SPTBN1 PTPDC1 MPDZ CREBRF ATP11B PRRC2B PCNX4 RP11-397P13.6 ABL2
DYRK1A PCID2 SECISBP2L AP004289.1 SLC23A1 ANKS1A TBCEL ITGA1 HEXB TAF2 FKBP15 KDM5A HMGB1P7 SLC25A44 CCNT2 MED13L TEX10 MINAR1 IMMP1LP3 MTX3 PPP6R3 MIA2 TBK1 VWA8 TMEM131
CD164 C7 SLC25A39P1 REC114 PANK3 DPP8 PRPS2 TMBIM6 FOXD4L6 CTNS ZNF41 PDZRN3 ITPR2 PICALM TTLL11 CLCA3P EPHX1 SLC36A1 TAB2 UTP20 RORA RP11-361M10.3 TOR1AIP2 TCF24 GLS
SLC38A2 PHF20L1 ZXDB KARS1P2 LEPR VPS37C PDCD6IP PHKA1 UBXN7 COQ8A SLC12A6 EDA2R PDGFD ARHGAP21 B4GALT6 AFTPH CNTF CHD2 PKD2 HNRNPC DNAI3 GPR75 GASK1B DSE SNAPC1
